GO term: symbiont-containing vacuole
Species: Rattus norvegicus
Database: Gene Ontology annotations
Description: Membrane-bounded vacuole within a host cell in which a symbiont organism resides. The vacuole membrane is derived from both the host and symbiont.
Identifier: GO:0020003
Synonyms: parasitophorous vacuole; SCV
Parent terms: is a cellular anatomical structure
Child terms with annotated genes: symbiont-containing vacuole membrane (4)
Aspect: cellular component
Evidence codes: ISO sequence orthology

Genes annotated directly (1):
- Vtn (vitronectin): located in, ISO

Further genes annotated to more specific terms (4):
- Gbp4 (guanylate binding protein 4)
- Gbp1 (guanylate binding protein 1)
- Gbp2 (guanylate binding protein 2)
- Gbp7 (guanylate binding protein 7)
